GO term: cell septum
Species: Escherichia coli K-12
Database: Gene Ontology annotations
Description: A structure composed of peptidoglycan and often chitin in addition to other materials. It usually forms perpendicular to the long axis of a cell or hypha and grows centripetally from the cell wall to the center of the cell and often functions in the compartmentalization of a cell into two daughter cells.
Identifier: GO:0030428
Synonyms: cross wall
Parent terms: is a cellular anatomical structure
Child terms with annotated genes: division septum (7); divisome complex (12)
Aspect: cellular component
Evidence codes: IBA biological aspect of ancestor; IDA direct assay; IEA electronic annotation; IMP mutant phenotype

Genes annotated directly (5):
- damX (cell division protein DamX): located in, IDA PMID:19880599; IEA
- dedD (cell division protein DedD): is active in, IBA | located in, IDA PMID:19880599; IEA
- ftsB (cell division protein FtsB): is active in, IBA | located in, IDA PMID:11972052
- ftsN (cell division protein FtsN): part of, IDA PMID:14729705
- zapA (cell division protein ZapA): is active in, IBA | located in, IMP PMID:20487275

Further genes annotated to more specific terms (13):
- blr (beta-lactam resistance protein)
- ftsA (cell division protein FtsA)
- ftsE (cell division protein FtsE)
- ftsI (peptidoglycan DD-transpeptidase FtsI)
- ftsK (cell division DNA translocase FtsK)
- ftsL (cell division protein FtsL)
- ftsQ (cell division protein FtsQ)
- ftsW (peptidoglycan glycosyltransferase FtsW)
- ftsX (cell division protein FtsX)
- ftsZ (cell division protein FtsZ)
- murJ (lipid II flippase MurJ)
- ymgF (division septum component YmgF)
- zipA (cell division protein ZipA)
